USF1 (upstream transcription factor 1) (part 2 of 5)
Homo sapiens, UniBind robust binding sites

Method: ChIP-seq peaks with a well-placed motif match, within 1000 bases of a transcription start site; from most of the collection's experiments

Genes with a site, most supported first, continued:
FARSA, AC011446.3, ENSG00000267598, DNAJB1, TECR, MIR639, SLC27A1, CCDC124, RFXANK, BORCS8, UQCRFS1, UQCRFS1-DT, LRP3, GRAMD1A, ENSG00000269303, ENSG00000289845, TMEM147, TMEM147-AS1, ZNF146, ZNF565, AC010605.1, ENSG00000288919, EXOSC5, BCKDHA, MIR4531,
OPA3, EML2-AS1, SCAF1, RPS9, AC245052.1, AC010327.8, ZNF814, TMEM18, TMEM18-DT, COLEC11, ID2-AS1, ID2, NTSR2, PUM2, LDAH, BABAM2, RBKS, MTA3, MCFD2, EPCAM, ENSG00000234690, ENSG00000289247, TMEM17, ANXA4, DCTN1,
DOK1, ENSG00000203363, POLR1A, PTCD3, CD8A, EIF2AK3, RPIA, ZC3H8, SFT2D3, LYPD1, TTC21B, OLA1, HOXD10, ENSG00000237380, HOXD4, NEUROD1, CERKL, NABP1, ENSG00000288900, SATB2, CASP8, NOP58, ICA1L, DNPEP, DNPEP-AS1,
SERPINE2, SP100, ENSG00000289129, GBX2, GBX2-AS1, ZCCHC3, CDC25B, AL109837.3, ACSS1, E2F1, AL133232.1, LAMA5-AS1, GATA5, HSF2BP, RRP1B, SLC19A1, YPEL1, DERL3, NIPSNAP1, NF2, HMOX1, GCAT, POLR2F-AS1, PDGFB, RPS19BP1,
PRR5, PRR5-ARHGAP8, NUP50, NUP50-DT, AL008718.2, CRELD1, GLB1, TMPPE, VIPR1, TMEM42, MIR564, CCDC51, TMA7, GPX1, DCAF1, PHF7, BAP1, AC097015.1, PSMD6, SUCLG2, SUCLG2-DT, EOGT, ENSG00000244513, AC112484.1, CIDECP2,
NMNAT3, TSC22D2, LINC00881, ENSG00000289409, FNDC3B, AC128709.1, MXD4, SH3TC1, CC2D2A, TEC, PAICS, PPAT, LOC101928893, HERC3, CENPE, CYP2U1-AS1, PLA2G12A, CAMK2D, SYNPO2, ANXA5, ANKRD50, JADE1, ENSG00000145391, MIR4276, NDUFS6,
RN7SKP73, ENSG00000279450, TTC33, ARSB, MTX3, FBXL17, ENSG00000286503, TMED7, TMED7-TICAM2, ENSG00000288758, VDAC1, AC008608.2, JADE2, ENSG00000288892, PPARGC1B, SYNPO, GEMIN5, PWWP2A, BOD1, ZNF354B, RASGEF1C, ENSG00000280161, ENSG00000270504, DTNBP1, NHLRC1,
H3C9P, H2BC12, ABCF1, ENSG00000290047, VARS1, AGPAT1, RNF5, MIR6833, USP49, PRIM2, EEF1A1, ENSG00000229862, COX7A2, NDUFAF4, KLHL32, ENSG00000287044, SMPDL3A, STX7, ENSG00000234147, SASH1, WTAP, LOC105375118, PRKAR1B, AHR, LOC101927609,
ENSG00000283321, IGF2BP3, ENSG00000290106, HOXA11, HOXA11-AS, BBS9, ENSG00000228015, ENSG00000188185, MRPS24, HUS1, LOC100996437, MAGI2-AS3, DBF4, SLC25A40, STAG3, GPC2, SRPK2, PUS7, AC006159.1, MET, ENSG00000289434, AC008154.1, ZNF767P, ABCB8, ARHGEF10,
AGPAT5, ENSG00000249898, GATA4, REEP4, NKX3-1, ERLIN2, LOC102723701, IKBKB, IKBKB-DT, UBE2V2, RDH10-AS1, NBN, HAS2-AS1, ZHX2, ENSG00000272384, DERL1, CYRIB, ENSG00000253720, ST3GAL1, ENSG00000261220, ENSG00000289050, NAPRT, ENSG00000279605, TONSL, LINC02851,
LURAP1L-AS1, NFIB, PLIN2, ATOSB, ZBTB5, FBXO10, HABP4, TSTD2, NCBP1, PGAP4, RN7SL30P, ODF2, ENSG00000234705, LINC01503, CACFD1, PPP1R26, UBAC1, UAP1L1, CLTRN, ENSG00000285602, CA5BP1, ACOT9, TMEM47, ENSG00000270069, PRAF2,
PRICKLE3, ARHGEF9, LOC128031833, SNX12, ZMYM3, NONO, DIAPH2, TCEAL8, BEX3, TCEAL3, MORF4L2, ENSG00000231154, TSC22D3, NXT2, LONRF3, APLN, STK26, INTS6L, INTS6L-AS1, FUNDC2, MIB2, PANK4, MEGF6, KCNAB2, ACOT7,
AL031291.1, RCC2, ENSG00000290096, RNU7-200P, LINC02596, RAP1GAP, MIR4425, PAQR7, AL512408.1, ENSG00000290006, AL445490.1, LINC01756, S100PBP, YARS1, LOC130932201, USP24, MYSM1, AL353651.1, SYDE2, PTBP2, EXTL2, AC104506.1, CSF1, CIMAP3, SNX27,
TRIM46, MAEL, ILDR2, ABL2, TOR1AIP2, QSOX1, SMG7-AS1, TPR, ODR4, ENSG00000290125, CNTN2, UTP25, C1orf198, ENSG00000223393, GPR137B, PFKFB3, SFMBT2, SKIDA1, AL358780.1, AL590068.1, AL359546.1, LOC124906892, USP54, CHCHD1, ENSG00000288823,
RNA5SP321, RNLS, ENSG00000289952, PPP1R3C, NPM3, TAF5, PDCD4, ENSG00000203497, PDZD8, TIAL1, TMEM80, SLC25A22, ZNF195, TAF10, TRIM66, RPL27A, GALNT18, TEAD1, NCR3LG1, AC124798.2, ZDHHC13, TRIM44, ALKBH3-AS1, AC087521.3, SLC39A13,
SLC39A13-AS1, LPXN, TKFC, DDB1, CYB561A3, ESRRA, MUS81, LTO1, PAAF1, COA4, PCF11, TMEM135, BIRC2, ENSG00000288833, AP000757.2, LTBR, GPR19, ENSG00000255968, CPNE8, FKBP11, HOXC6, CBX5, PA2G4, AGAP2-AS1, GIHCG,
DPY19L2, HMGA2, IRAK3, ZDHHC17, ENSG00000258048, GAS2L3, TMEM119, CORO1C, UNG, GPN3, FAM216A, LINC01404, AC009803.2, AC003982.1, ENSG00000280117, AC122688.5, ENSG00000256906, LINC01257, ENSG00000256209, NOC4L, DDX51, N4BP2L1, ERCC5, TUBGCP3, C14orf93,
BCL2L2, KLHDC2, SLC38A6, PTGR2, ENSG00000258653, SEL1L, AL136501.1, AMN, INF2, PPCDC, PRMT2IP, COMMD4, MAN2C1, ENSG00000260274, IMP3, AC105020.6, RASGRF1-AS1, C15orf40, ENSG00000260608, ENSG00000288850, ENSG00000286505, ENSG00000261549, POLG, POLG-DT, RHCG,
SEMA4B, LINC02348, HAGHL, JPT2, MLST8, HMOX2, NMRAL1, AC087190.2, MAZ, AC009133.2, ENSG00000280607, SEZ6L2, ASPHD1, SIAH1, CBLN1, SYNAGE, CHD9, NLRC5, HSD11B2, AC009061.1, GCSH, ENSG00000260643, ENSG00000284512, AC099524.1, CDK10,
LINC02166, MC1R, DHX33, ENSG00000262099, EIF5A, TRAF4, AP2B1, WIPF2, TNS4, KRTAP4-6, NKIRAS2, DNAJC7, STAT3, IFI35, TBKBP1, SCRN2, SPOP, LUC7L3, MSI2, ENSG00000286732, PRKCA, UNC13D, SNHG16, AC015802.4, SYNGR2,
LGALS3BP, CBX8, PCYT2, GNAL, AP005137.2, AP005264.1, INO80C, ENSG00000267140, ENSG00000289891, CBARP, ENSG00000267778, ATP5F1D, DPP9, TIMM44, AC010336.8, OLFM2, TMED1, C19orf38, DOCK6, AC011509.1, MAP1S, ARRDC2, RAB3A, ELL, URI1,
ZNF566, ZNF566-AS1, ECH1, FBXO17, AC011455.6, AXL, TMEM91, CEACAM6, NECTIN2, ENSG00000242675, SEC1P, ENSG00000279959, ZNF586, AC108488.1, IAH1, LOC105373429, WDR35, WDR35-DT, GAREM2, RASGRP3, MAP4K3, MAP4K3-DT, ACYP2, ENSG00000289065, LGALSL,
ENSG00000223935, TET3, AC073046.1, TMEM150A, NPAS2, ENSG00000289077, TBC1D8, TBC1D8-AS1, WDR33, SAP130, LINC02478, PSMD14, PSMD14-DT, HOXD11, DNAH7, CFLAR, AC009498.1, TNS1, AAMP, PNKD, MLPH, ENSG00000289261, ANKMY1, IDH3B, ENSG00000228293,
PANK2, ENSG00000229539, AL023913.1, ENSG00000271298, NXT1, ENSG00000234832, ENSG00000290390, TTLL9, MAP1LC3A, SPAG4, TTI1, RPRD1B, ENSG00000235408, FITM2, PLTP, UBE2V1, LINC01270, RIPOR3-AS1, KCNG1, SLCO4A1, BIRC7, MIR3196, TCEA2, SETD4, ENSG00000236677,
PSMG1, WDR4, PDXK, ENSG00000288885, C21orf58, TXNRD2, TRMT2A, RANBP1, ZDHHC8, ZNF280A, KIAA1671, RHBDD3, EWSR1, KCNJ4, ENSG00000172912, MTMR14, SLC6A1, LINC00690, ANO10, PTPN23, PTPN23-DT, CELSR3, ENSG00000228350, P4HTM, RBM6,
IFRD2, NISCH, GNL3, PBRM1, ARF4, ENSG00000272146, PDHB, CEP15, PTPRG-AS1, PRICKLE2-AS3, GBE1, QTRT2, CCDC191, POGLUT1, ENSG00000249540, RNF7, ENSG00000285558, PLS1, PFN2, MBNL1-AS1, GFM1, LRRC34, LRRIQ4, LINC02068, YEATS2,
ENSG00000231770, TNK2, ENSG00000224614, MAEA, SH3BP2, HERC5, CYP2U1, AP1AR, ENSG00000260526, ARLN, AC053545.1, PGRMC2, LINC02615, AC097372.1, PRMT9, ICE1-DT, ICE1, PAIP1, LOC124900976, LINC02057, MARVELD2, ENSG00000251604, ARHGEF28, AC123595.1, AC123595.2,
RHOBTB3, RIOK2, AC008883.3, WDR36, AC008572.1, SNCAIP-AS3, SLC22A4, ETF1, ENSG00000289155, DIAPH1, ENSG00000228737, ENSG00000249669, CCDC69, FAXDC2, NSD1, PRR7, ENSG00000246334, MGAT4B, LINC00847, HEIH, AC008443.9, AL033381.2, TXNDC5, EEF1E1, LOC105374910,
ENSG00000265818, PAK1IP1, C6orf52, ENSG00000287483, HCG15, AL662791.1, MRPS18B, PPP1R10, ZNF76, SLC29A1, ADGRF4, ELOVL5, LIN28B, AFG1L, REV3L, TRAF3IP2-AS1, TPD52L1, AL355881.1, PLAGL1, HYMAI, RAB32, PDGFA-DT, LFNG, HOXA5, ENSG00000273961,
ENSG00000276496, ENSG00000278334, SCRN1, SNHG15, ENSG00000280890, CLDN4, GTF2IRD1, CASD1, CCZ1P1, ACHE, IFRD1, LOC128031837, ENSG00000288640, SMIM30, ENSG00000289630, SND1, CALD1, LOC728743, ABCF2, ABCF2-H2BK1, PRKAG2, ENSG00000290095, LOC105379230, C8orf74, RHOBTB2,
EXTL3, EXTL3-AS1, UBXN8, ENSG00000247134, LINC03042, AC016813.1, ENSG00000253330, HNF4G, MRPS28, STK3, PABPC1, ENSG00000251003, EIF3H, MAL2, FER1L6-AS1, CASC11, AC105219.2, HSF1, BOP1, SLC33A2, CCDC107, RMRP, TPM2, GRHPR, SPTLC1,
MSANTD3, HDHD3, PIP5KL1, PTPA, LOC124900275, SNHG7, PPEF1, ZFX, ZFX-AS1, PAGE4, MAGED1, FAM120C, NBDY, MSN, YIPF6, ENSG00000289038, IRS4, ENSG00000237863, RPL39, LOC107985694, MOSPD1, IKBKG, MRPL20, AL691432.2, TNFRSF14,
SMIM1, AL031848.2, CROCC, SDHB, ACTL8, SFN, TMEM222, EYA3, SNHG12, AL354919.1, NHSL3, ENSG00000278966, C1orf216, MRPS15, HYI, HYI-AS1, IPO13, ENSG00000288573, SLC6A9, LOC107984948, EIF2B3, RAD54L, LRRC41, UQCRH, PDZK1IP1,
NRDC, LINC01767, FGGY, HSD52, ROR1, ZNHIT6, LRRC8B, SLC30A7, ATP1A1, OTUD7B, APH1A, C1orf54, RFX5, RFX5-AS1, MRPL24, TMCO1, METTL13, PTGS2, ENSG00000273129, RO60, B3GALT2, NR5A2, CAMSAP2, ELF3, ENSG00000286619,
DYRK3, DYRK3-AS1, HHAT, TRAF5, BPNT1, RPL7AP81, H2AC25, H2BC26, RAB4A, RAB4A-AS1, IRF2BP2, LYST, WDR37, ADARB2-AS1, FAM107B, MLLT10, ARMC3, C10orf53, CISD1, JMJD1C, MRPS16, ENSG00000227540, VDAC2, ENSG00000271880, ENSG00000272734,
AL136982.7, NUTM2A-AS1, LINC00863, RPP30, HECTD2, CNNM1, ABCC2, ITPRIP, NHLRC2, DCLRE1A, PRLHR, LINC02930, OAT, ENSG00000283141, PWWP2B, MTG1, PTDSS2, RPLP2, ASCL2, ART5, TMEM9B, ENSG00000254860, MICAL2, SPTY2D1, BDNF,
ARL14EP, ARL14EP-DT, NAT10, PDHX, APIP, AC087521.1, TIMM10, CLP1, ENSG00000255139, PATL1, LOC105369329, MTA2, B3GAT3, WDR74, RNU2-2, MARK2, RPS16P6, CAPN1, CAPN1-AS1, ACY3, LINC02953, PPFIA1, ENSG00000289074, ENSG00000256007, FCHSD2,
MRPL48, MRE11, ANKRD49, LINC02762, MIRLET7A2, HSPA8, CCDC15, CCDC15-DT, ENSG00000289223, CCDC77, AC005912.2, USP5, LRRC23, CLSTN3, AC018653.3, ETNK1, ETNK1-DT, SINHCAF, FLJ13224, PFKM, KRT8, HOXC12, ENSG00000273046, ESYT1, AC034102.6,
PAWR, NR2C1, LINC02453, ENSG00000257994, TCHP, ENSG00000279001, ENSG00000286586, DHX37, HSPH1, RN7SKP2, SPRY2, CFAP97D2, DAD1, LOC105370705, EGLN3, DNAAF2, LOC124903423, LOC107984709, MIR4505, ACYP1, ZC2HC1C, RNU4ATAC14P, DIO2, DIO2-AS1, PTPN21,
SNORA11B, OTUB2, GLRX5, SNHG10, ATG2B, GSKIP, AL132796.2, CCDC85C, PPP1R13B, PPP1R13B-DT, AL132712.1, AL583722.2, PLD4, CDCA4, KLF13, RASGRP1, RMDN3, SQOR, GABPB1, ENSG00000244879, GABPB1-IT1, SLC51B, IGDCC3, TLE3, ENSG00000259532,
SNUPN, ENSG00000260235, UBE2Q2, RASGRF1, MINAR1, EFL1, SAXO2, WHAMM, ZSCAN2, PDE8A, AP3S2, LINS1, TM2D3, ENSG00000289028, POLR3K, SNRNP25, PGAP6, RPL23AP5, JMJD8, CCDC78, KREMEN2, IFT38, GLIS2, VASN, CARHSP1,
ATF7IP2, KNOP1, IQCK, ENSG00000280400, UBFD1, EARS2, PALB2, DCTN5, PLK1, KDM8, TMEM219, DCTPP1, DNAJA2, DNAJA2-DT, ENSG00000261092, NOL3, UTP4, CHTF8, DERPC, PMFBP1, MIR5093, AC018695.9, ENSG00000260795, LINC02181, ENSG00000260443,
CYBA, AC129507.3, VPS53, MYO1C, PITPNA, MIR22HG, RAP1GAP2, TRPV3, RN7SL774P, MYBBP1A, ARRB2, AC004771.4, FGF11, SENP3, ENSG00000288748, ENSG00000288929, PER1, BORCS6, LINC00324, PFAS, NEK4P2, PEMT, AC020558.1, SREBF1, B9D1,
AC124066.1, TNFAIP1, IFT20, SLC46A1, AC104564.4, RHOT1, LOC105371749, MRM1, PSMB3, THRA, GJC1, NFE2L1, NFE2L1-DT, HOXB4, HOXB3, IGF2BP1, AC091133.3, RSAD1, AC003950.1, PPM1E, BCAS3, PRKAR1A, ENSG00000227036, NT5C, ENSG00000279035,
FBF1, SEPTIN9, ENSG00000280351, AFG3L2, ZNF397, GALNT1, AC087683.2, MBD1, MRO, GPX4, GADD45B, TJP3, SH3GL1, HDGFL2, FEM1A, AC005523.1, ENSG00000269761, ENSG00000283679, ENSG00000269711, CD320, ICAM1, KEAP1, YIPF2, TIMM29, ZNF433-AS1,
ZNF844, ZNF799, ENSG00000268744, TMEM38A, SMIM7, ENSG00000268790, OCEL1, BABAM1, ENSG00000269307, IFI30, GDF15, UBA52, REX1BD, DPY19L3, WDR88, TBCB, POLR2I, ENSG00000279504, YIF1B, PSMC4, NUMBL, RPS19, NKPD1, VASP, QPCTL,
SNRPD2, NPAS1, ZNF114, ENSG00000268186, SPHK2, RPL18, AC011450.1, PIH1D1, ALDH16A1, BCL2L12, IRF3, PNKP, VRK3, ZNF473, ZNF616, LENG8, LENG8-AS1, ZNF628, ENSG00000269859, ZNF580, ZNF552, ZNF587B, YWHAQ, RRM2, AC012506.2,
TP53I3, GTF3C2, GTF3C2-AS2, FOXN2, LOC105374593, AHSA2P, MXD1, LBX2, LBX2-AS1, POLE4, ATOH8, NEURL3, TSGA10, LIPT1, ENSG00000273155, ZC3H6, PAX8, EN1, DBI, C2orf76, MAP3K2, PLEKHB2, NR4A2, GRB14, HOXD9,
NEMP2, NEMP2-DT, HECW2-AS1, CLK1, FAM117B, ENSG00000223725, KCNE4, LINC00471, AC093802.2, COPS9, AC124861.1, RNPEPL1, LINC03100, ENSG00000291147, NRSN2-AS1, LINC00654, GPCPD1, TRMT6, MCM8, ENSG00000286235, ENSG00000273998, RNU2-56P, AL157413.1, ENTPD6, TM9SF4,
SRC, ACTR5, OSER1, OSER1-DT, PEDS1, AL354836.1, ENSG00000275437, CABLES2, AL357033.3, PRPF6, ENSG00000237945, C2CD2, ENSG00000237864, AATBC, ENSG00000288593, LRRC3, LRRC3-DT, CECR3, ARVCF, XBP1, Z93930.2, ZNRF3, MTFP1, TPTEP2-CSNK1E, ENSG00000291015,
JOSD1, TTLL12, AC037193.1, ENSG00000235338, CLASP2, TRANK1, MAP4, MAPKAPK3, AC097358.2, ABHD6, RIOX2, ZBTB11, ZBTB11-AS1, ENSG00000240766, IGSF11, TEX55, ENSG00000288662, WDR5B, ENSG00000242531, WDR5B-DT, LOC105374088, MRPL3, LOC105374114, MSL2, ESYT3,
ZBTB38, RNF13, AADACP1, DHX36, ENSG00000240875, RSRC1, GOLIM4, AC026316.2, ZMAT3, USP13, NRROS, ENSG00000288990, SLC26A1, TACC3, TMEM129, FAM86EP, ENSG00000253917, TBC1D14, AC097382.3, LAP3, UBE2K, RBM47, UCHL1, UCHL1-DT, SCFD2,
CXCL2, ENSG00000289241, CXXC4-AS1, MFSD8, ABHD18, ELF2, ENSG00000288785, FNIP2, NAF1, GALNT7, GALNT7-DT, HMGB2, ENSG00000288728, AGA, HELT, SLC25A4, CYP4V2, FLJ38576, ENSG00000225138, MIR4637, AC025754.1, FBXO4, ZBTB35, SETD9, AC008937.1,
PLK2, ELOVL7, SREK1IP1, CWC27, MCCC2, HEXB, RPS23, ENSG00000250362, LOC105379130, GDF9, UQCRQ, SNHG4, SNORA74D, PAIP2, EIF4EBP3, TCOF1, LOC100652758, MAT2B, MAPK9, MAPK9-DT, E2F3, TRIM38, BTN3A2, SCAND3, HLA-F-AS1,
ENSG00000227758, ENSG00000273340, PPP1R11, KCNK5, KIF6, FOXP4, FOXP4-AS1, LOC124901321, SCIRT, SUPT3H, TNFRSF21, CDC50A, TMEM30A-DT, SNAP91, ANKRD6, HACE1, ENSG00000271099, BEND3, RPF2, MCM9, AL137009.1, MTCL3, ENSG00000255330, SGK1, PEX7,
SERAC1, GTF2H5, LOC124901499, PSMB1, TBP, TMEM184A, DAGLB, MIOS, ENSG00000272894, AC007128.2, AC006482.1, TRA2A, NOD1, FKBP9, STARD3NL, POLD2, TNS3, GRB10, CHCHD2, GUSBP12, ELN-AS1, GNAI1, GJC3, AC004522.3, ZCWPW1,
MEPCE, SLC35B4, KLRG2, RNY1, AGAP3, XRCC2, LOC105375594, PRAG1, ERI1, TDH-AS1, INTS9, HMBOX1, EIF4EBP1, BAG4, LSM1, MCM4, TRIM55, RRS1, RRS1-DT, ADHFE1, ENSG00000285791, AC009879.4, ARFGEF1, ARFGEF1-DT, UBR5,
KLF10, LOC101927245, AC016405.2, PCAT2, ZFAT, TRAPPC9, GLI4, HGH1, RPL8, COMMD5, MTAP, ENSG00000264545, NOL6, CNTFR, SIGMAR1, EXOSC3, TLE4, LINC02843, ENSG00000158169, CTSV, AL590705.1, ENSG00000254483, SUGT1P4-STRA6LP, XPA, ABCA1,
AL359182.1, TMEM38B, KLF4, TMEM268, SLC25A25, SH3GLB2, ASS1, BARHL1, GTF3C4, DDX31, TMEM141, ENSG00000272896, TOR4A, BX255925.4, ENTPD8, NSMF, CACNA1B, PDK3, AL592164.2, UBA1, NALF2, ARMCX1, DOCK11, CHCHD2P1, AIFM1,
AL139234.1, FIRRE, LAGE3, AL645608.2, ATAD3A, SSU72, SSU72-AS1, TMEM52, MORN1, RER1, TPRG1L, AL513320.1, LRRC47, RPL22, ENSG00000289914, LINC02606, UBIAD1, RNU5E-1, AL021155.5, MFN2, AL096840.2, AL109627.1, PINK1, MIR6084, RCAN3,
PAFAH2, UBXN11, ENSG00000289452, IFI6, RPA2, SMPDL3B, RCC1, SNORA16A, OPRD1, LOC400748, AGO3, AL139286.2, COL8A2, STK40, AL596257.1, AIRIM, SF3A3, POU3F1, MIR3659HG, AL442071.1, LINC02811, CAP1, CTPS1, EBNA1BP2, CFAP57,
DPH2, RPS8, AL592166.1, SNORD55, TOE1, MUTYH, NSUN4, ENSG00000225779, ENSG00000233664, AK4, SERBP1, CCN1, BRDT, BCAR3, DPH5, DPH5-DT, AL356488.2, SCARNA2, GNAI3, ENSG00000290117, LAMTOR5, LAMTOR5-AS1, DENND2D, WNT2B, TXNIP,
CHD1L, FALEC, ENSG00000203804, ENSG00000289457, PSMD4, THEM4, ENSG00000238279, MIR6737, IL6R, ADAM15, DPM3, THBS3-AS1, MIR92B, FDPS, LAMTOR2, UBQLN4, TSACC, CCT3, GPATCH4, HDGF, UFC1, PPOX, ENSG00000290115, AL592295.4, ENSG00000224358,
DNM3, PLA2G4A, UCHL5, NAV1, GOLT1A, ENSG00000226330, SLC41A1, PIGR, CD55, CR2, CD46, ENSG00000228067, PTPN14, TAF1A, TAF1A-AS1, MIA3, RNU4-57P, WDR26, DNAH14, SRP9, MRPL55, GALNT2, COG2, TSNAX, TSNAX-DT,
TSNAX-DISC1, ENSG00000287856, COA6, COA6-AS1, ENSG00000258082, MTR, COX20, BX323046.2, LOC124902532, ASB13, FBH1, IL15RA, ENSG00000235763, RPP38, RPP38-DT, NMT2, LINC02643, ENSG00000289412, LINC00839, AC068898.1, TMEM273, ARID5B, HERC4, PALD1, UNC5B-AS1,
ANXA7, AP3M1, ZMIZ1-AS1, GPR15LG, CERNA2, KLLN, MLDHR, IFIT3, ANKRD1, NOC3L, RRP12, AL355490.2, ZFYVE27, STN1, XPNPEP1, MXI1, LOC105378482, NKX1-2, DOCK1, C10orf143, TUBGCP2, ZNF511, ZNF511-PRAP1, AL360181.1, ENSG00000289568,
AC136475.5, IFITM3, LRRC56, CEND1, PANO1, AP006623.1, MIR483, RHOG, RRM1, SNORA3A, DENND2B, NRIP3, NRIP3-DT, RASSF10, ENSG00000254670, ENSG00000290957, SERGEF, LDHA, IFTAP, RAG2, ENSG00000254497, CKAP5, LRP4-AS1, NR1H3, ACP2,
LINC02739, OSBP, CCDC86, AP000777.2, TMEM132A, TMEM138, FADS1, FADS2, INCENP, AP002793.1, SLC3A2, SNHG1, SNORD25, SNORD26, SPINDOC, MACROD1, VEGFB, AP001453.1, FKBP2, LOC114841035, PPP1R14B, PPP1R14B-AS1, EHD1, ENSG00000289259, LTBP3,
CCS, CCDC87, TMEM134, NDUFV1, NDUFV1-DT, FAM86C2P, AP000879.2, FAM86C1P, ENSG00000291186, ANAPC15, MIR548AL, SPCS2, XRRA1, DGAT2, DGAT2-DT, AP003119.1, NDUFC2, NDUFC2-KCTD14, TMEM126A, MIR1260B, AASDHPPT, KBTBD3, DDX10, BACE1, SLC37A4,
CHEK1, ENSG00000288907, FOXRED1, SRPRA, CACNA2D4, NCAPD2, MRPL51, ZNF384, ENSG00000289303, ENSG00000111671, RPL13P5, LOC105369728, ENSG00000291107, GABARAPL1, MAGOHB, PLBD1, PLBD1-AS1, FAR2, RPLP2P4, ALG10B, PUS7L, IRAK4, HDAC7, DDN, PRKAG1,
FMNL3, RACGAP1, SMARCD1, TAMALIN, NR4A1, KRT80, AAAS, PRR13, ENSG00000257379, PCBP2, ENSG00000250432, LINC02381, HNRNPA1, ENSG00000289154, RAB5B, STAT2, BAZ2A, NACA, R3HDM2, OS9, METTL1, EEF1AKMT3, ENSG00000257921, CTDSP2, LINC02403,
LEMD3, LOC124902953, AC090023.2, BEST3, THAP2, NAP1L1, RLIG1, VEZT, FGD6, LTA4H, LINC00485, PAH, APPL2, SELPLG, MIR4496, PTPN11, RASAL1, HRK, GCN1, PXN, PLA2G1B, CAMKK2, RNF34, MLXIP, ABCB9,
OGFOD2, ENSG00000256028, GTF2H3, EIF2B1, AC122688.2, LINC02359, AC148476.1, GOLGA3, ENSG00000255703, ZNF140, GJB2, CDK8, ENSG00000223782, TEX26-AS2, N4BP2L2, SMAD9, PROSER1, NHLRC3, TDRD3, UCHL3, ENSG00000261553, ABCC4, BIVM, POGLUT2, BIVM-ERCC5,
CARS2, METTL3, MRPL52, IPO4, AL136295.17, MDP1, ENSG00000260669, MIA2, MIA2-AS1, ENSG00000214900, VCPKMT, L2HGDH, CDKL1, AL359397.1, MAPK1IP1L, FBXO34, FBXO34-AS1, LRRC9, AL133299.1, WDR89, LOC105370532, MTHFD1, ENSG00000234911, HSPA2-AS1, HSPA2,
LINC02290, ATP6V1D, EIF2S1, ENSG00000258623, ZNF410, TGFB3, GPATCH2L, AC016526.4, ENSG00000288762, LINC02288, CALM1, RPS6KA5, ENSG00000279286, SCARNA13, LOC124903372, ENSG00000259084, ENSG00000275033, SLC25A29, SNORD114-28, SNORD114-27, TNFAIP2, ENSG00000289917, EIF5, ENSG00000291313, GPR132,
BRF1, PACS2, TEDC1, TUBGCP5, AVEN, EMC4, SPRED1, LOC105370777, INO80, MGA, MFAP1, GATM, AC025580.3, GALK2, DTWD1, FAM227B, TCF12-DT, USP3-AS1, AC069368.2, AC013553.3, PARP16, SLC24A1, INTS14, TIPIN, SNAPC5,
SMAD6, RPLP1, ENSG00000245750, PKM, ARIH1, ENSG00000261423, LINC02259, ADPGK, ADPGK-AS1, LOC124903523, CPLX3, TSPAN3, ENSG00000260836, FSD2, RNU7-195P, TTLL13, ENSG00000261147, FAM174B, AC012409.4, NR2F2, MIR1469, ARRDC4, ADAMTS17, RAB40C, STUB1,
STUB1-DT, ENSG00000279441, RPUSD1, CHTF18, SOX8, CEROX1, NDUFB10, RPS2, ENSG00000255198, ENSG00000255513, SNORA78, ABCA3, ABCA17P, TEDC2, ENSG00000260874, CEMP1, MIR3178, FLYWCH1, LINC01569, GSPT1, AC130651.1, COQ7, COQ7-DT, CDR2, ATXN2L,
AC145285.6, SH2B1, AC133550.3, NFATC2IP, ENSG00000205534, ENSG00000279583, ZNF747, FBRS, SRCAP, SRCAP-AS1, ZNF668, PRSS8, ARL2BP, GOT2, ENSG00000245768, ENSG00000260851, HSF4, E2F4, DUS2, DDX28, CDH3, CDH3-AS1, MIR1538, DDX19A, DDX19A-DT,
ENSG00000261348, DHODH, ENSG00000278862, WWOX, PKD1L2, GAN, ENSG00000289067, TAF1C, ATP2C2, FBXO31, ENSG00000260498, MIR5189, CDH15, VPS9D1, ZNF276, DEF8, URAHP, GLOD4, MRM3, MIR212, MIR132, AC118754.2, PELP1, PELP1-DT, RPS12P29,
MED11, AC091153.4, NUP88, RPAIN, ZBTB4, ENSG00000181222, SNORA48, WRAP53, TP53, RPL29P2, KDM6B, CYB5D1, ENSG00000280046, SNORD118, CFAP52, STX8, RCVRN, AC005703.2, TTC19, ZSWIM7, AC104024.3, COPS3, ALKBH5, MAP2K3, MIR451B,
MIR451A, DHRS13, NSRP1, AC104984.2, hsa-mir-423, MIR423, MIR3184, UTP6, PSMD11, NLE1, GGNBP2, MIR4726, LASP1, KRTAP17-1, RAB5C, ENSG00000267261, ENSG00000267658, STAT5A, STAT5B, ATP6V0A1, BECN1, PSME3, MIR6781, RPL27, SLC25A39,
LOC124904009, ADAM11, AC015936.2, ENSG00000233483, ENSG00000267278, MAP3K14, ENSG00000267446, RPRML, ENSG00000291209, KPNB1, KPNB1-DT, HOXB9, CALCOCO2, LRRC59, AC005920.1, AC005920.3, HLF, COIL, AKAP1-DT, SMG8, VMP1, PTRH2, CYB561, NOL11, ENSG00000237854,
LOC124904048, ENSG00000291214, SLC16A6, ARSG, ABCA9, ENSG00000265469, SLC25A19, GRB2, MIR3678, LLGL2, MYO15B, RNF157, RHBDF2, MIR636, TMC8, TK1, AFMID, BIRC5, ENSG00000267737, CCDC40, TBC1D16, ENSG00000185168, ENSG00000278200, ENSG00000289140, P4HB,
AC145207.2, SLC16A3, MIR6787, FOXK2, AC124283.1, FN3K, PRELID3A, LDLRAD4, MIR4526, ESCO1, AC011731.1, NPC1, ZNF271P, RNA5SP456, CXXC1, POLI, ENSG00000277324, ATP8B1-AS1, ATP8B1, ZNF532, ZNF516-AS1, CTDP1, CTDP1-DT, AC068473.5, MISP,
MKNK2, AP3D1, ZNF57, TLE6, NFIC, ZBTB7A, YJU2, ENSG00000280247, MPND, MLLT1, TNFSF9, MAP2K7, AC010336.1, CDKN2D, SLC44A2, TRIR, STX10, ZSWIM4, AKAP8, AC005785.1, RASAL3, USHBP1, GTPBP3, MVB12A, AC010319.3,
B3GNT3, MAST3, SSBP4, COPE, DDX49, ZNF253, ZNF93, DPY19L3-DT, TDRD12, AC008736.2, KCTD15, AC010504.1, FFAR2, HAUS5, HAUS5-DT, RBM42, C19orf33, CATSPERG, ENSG00000268510, MIR4530, SUPT5H, DLL3, BLVRB, SPTBN4, CCDC97,
LOC105372401, ZNF574, ENSG00000289115, GSK3A, ENSG00000279539, PAFAH1B3, PRR19, SMG9, ZNF180, ENSG00000288773, ZNF296, PPM1N, LOC124904731, GRWD1, CYTH2, LOC105372430, RPS11, PRRG2, NOSIP, LOC105372435, FUZ, IL4I1, ATF5, NUP62, KLKP1,
ZNF331, PRPF31, TFPT, ENSG00000224579, ENSG00000235181, ENSG00000267110, SYT5, PPP6R1, HSPBP1, ZSCAN18, ZSCAN22, LOC105372480, RPS5, MIR4754, SLC27A5, CHMP2A, ENSG00000290112, RNASEH1, RNASEH1-DT, ENSG00000286905, LOC105373418, HPCAL1, NOL10, RN7SL832P, RAB10,
AGBL5-AS1, EIF2B4, SNX17, ZNF513, PPP1CB, LOC100505774, GALNT14, BIRC6, STRN, GEMIN6, COX7A2L, RPS27A, CLHC1, PPP4R3B-DT, PPP4R3B, PNPT1, LOC107985767, ENSG00000289855, EHBP1, MDH1, WDPCP, AFTPH, ENSG00000260101, LINC02579, CEP68,
LINC02245, SNRNP27, C2orf42, ADD2, NAGK, AC007881.3, DGUOK, MTHFD2, AC073263.2, LOXL3, GCFC2, AC005034.6, LINC01964, RETSAT, ELMOD3, PARTICL, ST3GAL5, ENSG00000232504, CHMP3, DUSP2, LMAN2L, LYG2, FHL2, LIMS1, ANAPC1,
DDX18, STEAP3, MAP3K2-DT, ARHGEF4, ARHGEF4-AS1, VDAC2P4, CCNT2, ENSG00000224043, LOC105373682, PDK1, ENSG00000225205, HOXD13, NFE2L2, NUP35, GLS, MARS2, METTL21A, FZD5, BCS1L, ZNF142, FARSB, ENSG00000275157, DUSP28, MAVS, SMOX,
RASSF2, SHLD1, DSTN, RALGAPA2, XRN2, AL117332.1, ENSG00000279322, DUSP15, PXMP4, EIF2S2, MYH7B, GSS, ENSG00000279253, ENSG00000235214, EIF6, RBM39, ENSG00000289872, SCAND1, RAB5IF, UBE2C, ZMYND8, LINC00494, RNF114, SNAI1, AL161937.1,
LINC01275, RN7SL636P, AL139824.1, ADRM1, RPS21, RPS21-DT, SAMD10, LTN1, ENSG00000159216, CLDN14-AS1, ENSG00000289221, ETS2, LCA5L, SH3BGR, MIR6508, AP001619.1, PRDM15, AP001625.2, LSS, MCM3AP-AS1, XKR3, HIRA, TANGO2, ENSG00000285314, IGLV3-22,
Z99774.1, MIATNB, ENSG00000275942, ENSG00000276991, THOC5, PISD, ENSG00000230866, AL049747.1, MICALL1, CSNK1E, RPL3, SNORD43, SLC25A17, EP300, MIR1281, ACO2, NDUFA6, NDUFA6-DT, SAMM50, PARVB, ADM2, ITPR1, AC026202.2, SRGAP3-AS2, THUMPD3,
AC026191.1, BRPF1, PRRT3-AS1, EMC3, ENSG00000291224, FANCD2, SEC13, LOC102723663, NUP210, ANKRD28, AC090953.2, MLH1, EPM2AIP1, VILL, ACAA1, SCN5A, ENSG00000223797, ABHD5, KIAA1143, KIF15, CLEC3B, SCAP, RASSF1, HEMK1, RAD54L2,
TEX264, LOC124906237, TWF2-DT, ERC2-IT1, RPP14, HTD2, FHIT, LINC02040, KBTBD8, AC020655.1, MITF, ENSG00000163602, GXYLT2, AC026100.1, ALCAM, ENSG00000242759, DUBR, B4GALT4, RNA5SP137, CHCHD6, ENSG00000243016, PRR20G, ENSG00000289351, ENSG00000250129, PCCB,
NCK1, MRPS22, AC117386.2, ENSG00000244265, RAP2B, AC117394.2, ENSG00000289885, TIPARP, LEKR1, CCNL1, VEPH1, ALG3, EEF1AKMT4, EEF1AKMT4-ECE2, TMEM41A, TMEM41A-DT, RFC4, AC112907.1, LINC02028, LOC102724877, SLBP, DOK7, PPP2R2C, MIR573, SMIM20,
NFXL1, SRD5A3, ENSG00000288695, CENPC, UBA6, UBA6-DT, YTHDC1, UTP3, CDKL2, SDAD1, ENSG00000270244, SEC31A, THAP9-AS1, ABCG2, NAP1L5, DNAJB14, ENSG00000246560, UGT8, RAB33B, RAB33B-AS1, SCOC, SH3D19, TLR2, MAP9, TMEM144,
NEK1, HPGD, ENSG00000251584, LRP2BP, ANKRD37, LRRC14B, AC122719.3, DNAH5, C5orf22, RAD1, BRIX1, MCIDAS, MTREX, DHX29, MRPS27, ANKRD31, TENT2, RASGRF2, ENSG00000251450, ELL2, AC104123.1, MCC, YTHDC2, SRFBP1, ENSG00000248752,
TH2LCRR, C5orf24, MACROH2A1, CDC25C, SPRY4, LINC01844, FBXO38, ENSG00000247199, ADAM19, TTC1, CCNG1, ENSG00000254186, BNIP1, ENSG00000253172, MXD3, RPS25P7, ENSG00000279368, RIOK1, CAGE1, ENSG00000219993, DSP-AS1, GFOD1, ENSG00000260455, LOC105374971, ENSG00000216331,
H2BC8, H2AC8, ZNF165, TRIM27, GNL1, PRR3, WHR1, DXO, KIFC1, SYNGAP1, CCDC167, SAYSD1, KLHDC3, MEA1, ENSG00000231881, NFKBIE, ENSG00000218261, PTP4A1, AL135905.1, LOC128125822, KCNQ5, ENSG00000285844, LINC02542, CNR1, MDN1,
ENSG00000272476, OSTM1, SNX3, ENSG00000286562, AMD1, TBC1D32, MYB, BCLAF1, LOC124901408, CITED2, PEX3, ADAT2, RNA5SP221, PPIL4, ULBP1, SYNJ2, RSPH3, TAGAP-AS1, MIR3939, AL121935.2, MAFK, TMEM106B, NUP42, ENSG00000289109, HOXA4,
HOXA9, TAX1BP1, TAX1BP1-AS1, ASL, LINC00174, KCTD7, ENSG00000284461, ENSG00000289177, GTF2IRD1P1, BCL7B, TMEM120A, PCLO, ADAM22, GATAD1, TMBIM7P, ENSG00000284707, PTCD1, CPSF4, ZNF394, ZNF3, AC073842.1, PILRA, COL26A1, ALKBH4, LRWD1,
MIR5090, DNAJC2, RBM28, RNU7-27P, TMEM140, NUP205, STMP1, BRAF, SLC16A1P1, ZNF212, ENSG00000288997, ZNF775, GIMAP2, SMARCD3, RHEB, MIR595, ENSG00000253695, PINX1, MTUS1, MTUS1-DT, SH2D4A, INTS10, NPM2, PDLIM2, KCTD9,
CDCA2, CCDC25, MIR4287, DUSP4, ENSG00000285601, PPP2CB, TTI2, SNORD13, BRF2, GPAT4, ENSG00000253133, AP3M2, AC103724.3, PLAT, LOC105375840, AC105150.1, RAB2A, ENSG00000251396, AC022182.1, TTPA, MTFR1, PDE7A, RNU6-1300P, JPH1, GDAP1
